Organism: Candidozyma auris
Source: Gene Ontology annotations
Aspect: biological process
Evidence codes: IEA electronic annotation

Genes annotated directly (1):
- B9J08_001868: acts upstream of or within, IEA

GO term: protein localization to mitotic spindle pole body
A process in which a protein is transported to, or maintained in, a location within a mitotic spindle pole body.
Identifier: GO:1902440
Synonyms: protein localisation in mitotic spindle pole body; protein localisation to mitotic spindle pole body; protein localization in mitotic spindle pole body
Parent terms: is a protein localization to spindle pole body
